Disease: neurodevelopmental disorder with hypotonia and speech delay
Species: Danio rerio
Database: Alliance of Genome Resources disease annotations
Description: A syndrome characterized by global developmental delay, impaired intellectual development with poor or absent speech, and fine and gross motor delay that has material basis in heterozygous or compound heterozygous mutation in the EIF4A2 gene on chromosome 3q27.3.
Identifier: DOID:0070512
Synonyms: NEDHSS; NEURODEVELOPMENTAL DISORDER WITH HYPOTONIA AND SPEECH DELAY, WITH OR WITHOUT SEIZURES
Parent terms: is a autosomal genetic disease; is a epilepsy; is a syndrome; is a Neurodevelopmental Disorders
Evidence codes: IEA electronic annotation

Associated genes (1):
- eif4a2 (eukaryotic translation initiation factor 4A2): implicated via orthology, IEA based on EIF4A2 (Hsa)
